# distal hereditary motor neuropathy

Organism: Homo sapiens
Source: Harmonizome dataset DISEASES Text-mining Gene-Disease Association Evidence Scores
Set type: disease
Association: gene-disease associations from automated text-mining of biomedical literature
Measurement: association by text-mining

OMIM mapping confirmed by DO. [SN]. (Human Disease Ontology, DOID_0050582)

Genes (57):
HSPB8, BSCL2, HSPB1, DNAJB2, AGPAT2, REEP1, GARS1, REEP2, SNX25, TUBBP1, TUBBP5, GZMH, IGHMBP2, DDX23, MFN2, SETX, DCTN1, TRPV4, SRI, ATL1, DDX20, MT-ATP8, DDX47, SPTLC1, ATP7A,
TST, HINT1, AARS1, LITAF, GJB1, CACNB3, MPZ, VAPA, MLXIP, TTPA, PMP22, CUX2, HSPA5, CANX, CRYAA, HDAC6, SRSF9, TUBA1C, TUBA1B, SLC5A7, HMX2, PLA2G1B, XBP1, RPLP0, CRYAB,
MSI1, SMN1, DYNLL1, CDK5, SMN2, HCAR2, CLIP1
